Organism: Mus musculus
Source: Gene Ontology annotations
Aspect: biological process
Evidence codes: IBA biological aspect of ancestor; IEA electronic annotation; IGI genetic interaction; IMP mutant phenotype; ISO sequence orthology; ISS sequence or structural similarity; NAS non-traceable author statement

Genes annotated directly (25):
- Map6 (microtubule-associated protein 6): involved in, IBA; ISO
- Kif18a (kinesin family member 18A): acts upstream of or within, IMP (occurs in spermatogonium) PMID:20981276
- Hsph1 (heat shock 105kDa/110kDa protein 1): involved in, NAS PMID:12749852
- Trim36 (tripartite motif-containing 36): involved in, ISS; ISO
- Dixdc1 (DIX domain containing 1): involved in, IMP PMID:20624590
- Cep70 (centrosomal protein 70): involved in, IEA
- Cdk5r1 (cyclin dependent kinase 5, regulatory subunit 1): involved in, IMP PMID:20624590
- Wnt3a (WNT family member 3A): acts upstream of or within, IGI with Dvl1 PMID:18716223
- Ift54 (intraflagellar transport 54): involved in, IMP PMID:26487268; IBA; IEA; ISO
- Pafah1b1 (platelet-activating factor acetylhydrolase, isoform 1b, subunit 1): involved in, IMP PMID:23533177
- Snca (synuclein, alpha): involved in, IMP PMID:21127069
- Hdac6 (histone deacetylase 6): involved in, ISO; IEA
- Mid1 (midline 1): involved in, IBA
- Gsk3a (glycogen synthase kinase 3 alpha): involved in, IBA
- Cdk2ap2 (cyclin dependent kinase 2 associated protein 2): involved in, IMP PMID:12944431; IBA
- Prkaa2 (protein kinase, AMP-activated, alpha 2 catalytic subunit): involved in, IGI with Prkaa1 (part of cellular response to oxidative stress) PMID:27430620; IEA
- Prkaca (protein kinase, cAMP dependent, catalytic, alpha): involved in, IEA; ISO
- Bicd2 (BICD cargo adaptor 2): involved in, IBA; IEA; ISO
- Map6d1 (MAP6 domain containing 1): involved in, IBA
- Atat1 (alpha tubulin acetyltransferase 1): involved in, IEA
- Gsk3b (glycogen synthase kinase 3 beta): involved in, IBA; ISO
- Epha3 (Eph receptor A3): involved in, ISS; ISO
- Bicd1 (BICD cargo adaptor 1): involved in, IBA; ISO
- Prkaa1 (protein kinase, AMP-activated, alpha 1 catalytic subunit): involved in, IGI with Prkaa2 (part of cellular response to oxidative stress) PMID:27430620; IEA
- Rhoa (ras homolog family member A): involved in, IMP PMID:25398325

Genes annotated directly: involved in, ISS; IEA; ISO (5):
Fam107a, Tppp, Efna5, Camsap3, Rock1

Genes annotated directly: involved in, ISO (5):
- Cyld (CYLD lysine 63 deubiquitinase)
- Mapt (microtubule-associated protein tau)
- Agrn (agrin)
- Taok1 (TAO kinase 1)
- Mark2 (MAP/microtubule affinity regulating kinase 2)

Further genes annotated to more specific terms (135):
Aurkb, Mapk15, Bbof1, Slain2, Drg1, Diaph3, Cdkl5, Tpr, Fes, Sass6, Slc39a12, Capzb, Atxn7, Cep97, Dync1h1, Inpp5j, Stmn3, Rp1, Hnrnpu, Rac1, Tubb4a, Hdgfl3, Fgf13, Tacc3, Apc,
Clip1, Apc2, Rcc1, Chmp4c, Cpap, Gpsm2, Cav3, Ttbk2, Stmn2, Eml4, Fsd1, Mapre1, Wdr47, Chmp1b, Arl2, Stmn1, Cdk5rap2, Hspa1b, Rps3, Ppp2cb, Senp6, Spef1, Nup62, Cdh5, Sgk1,
Met, Nav3, Pkd1, Dctn1, Numa1, Dst, Ccdc88c, Rae1, Chmp2b, Map1a, Specc1l, Chmp1a, Mecp2, Gas2l2, Spag5, Ripor2, Cav1, Bora, Tpx2, Stmn4, Prune1, Camsap2, Ckap2l, Chmp6, Mid1ip1,
Chmp5, Map1b, Abl1, Ccsap, Ckap5, Spast, Fkbp4, Ska1, Chmp2a, Mapk8, Mapre2, Ska3, Pde4dip, Chmp7, Pak1, Git1, Nat9, Map9, Bmerb1, Hspa1a, Clasp1, Gba2, Gnai1, Camsap1, Cib1,
Eml3, Dyrk1a, Gda, Ckap2, Cdkn1b, Akap9, Map2, Kif21a, Tbcd, Cltc, Gas2l1, Vps4b, Parp3, Ska2, Trim54, Trpv4, Stmnd1, Katnb1, Slain1, Togaram1, Mapre3, Clasp2, Chmp3, Nme7, Map1s,
Arhgef2, Ankrd53, Clip3, Htr1a, Psrc1, Plk1, Eml2, Stil, Arhgef7, Rnf4

GO term: regulation of microtubule cytoskeleton organization
Any process that modulates the frequency, rate or extent of the formation, arrangement of constituent parts, or disassembly of cytoskeletal structures comprising microtubules and their associated proteins.
Identifier: GO:0070507
Synonyms: regulation of microtubule cytoskeleton organisation; regulation of microtubule dynamics
Parent terms: is a regulation of microtubule-based process; is a regulation of cytoskeleton organization
Regulates: regulates microtubule cytoskeleton organization
Child terms with annotated genes: regulation of microtubule polymerization or depolymerization (104); regulation of spindle organization (46); regulation of microtubule anchoring at centrosome (1)
